HDX (highly divergent homeobox)
Homo sapiens, ChEA3 tissue library, liver

Content: genes co-expressed with the factor in samples of this tissue

Co-expressed genes (300):
HNRNPA1P5 RP11-80N2.2 RP11-182J1.14 RPL7L1P1 ANKRD20A1 LRRC37A5P MYH7 RP11-814E24.1 RP11-142L1.3 FAM86FP SYNPO2L GLYCAM1 AC006335.11 RP11-1305N21.3 RP11-10I6.2 RP13-608F4.5 CTC-344H19.6 CUBNP3 RP11-57C19.6 RPS7P1 HHATL AC092651.1 STON1-GTF2A1L INPP5A RP13-638C3.6
RP11-353N4.5 TNFRSF13B AGAP7P TRAV35 RP11-848G14.2 CCDC32 RP11-301M17.1 TBC1D26 RSU1P2 RP11-504P24.3 PLGLB2 RPS10P2 SEPTIN14P19 NDUFA3P3 HORMAD2 RP4-633I8.3 RP11-6B6.3 ARX RNF175 CTD-2012J19.1 RP11-497H16.7 DPPA2P4 ZNF774 PYY2 RP11-435F17.3
POM121L9P R3HDML NT5C1B CPO RP11-83J16.3 TEX21P MB RPL23AP47 MYL2 LRRC74BNL RP4-635A23.4 PPP1R2B SERGEF PLGLA PRR13P2 C16orf46 CHSY3 MYBPC3 LINC02881 FAM90A12 SUGT1P2 RP11-96A1.4 RP11-58A11.2 RP1-241P17.7 DEFT1P2
RP1-62D2.4 RP4-728D4.3 KCNJ1 UBTFL3 AE000661.36 KLF3P2 AC012306.2 FAM166AP2 PDCL3P3 RP11-275F13.3 RP11-882I15.1 RP1-267D11.1 RP11-603J24.7 TSSK1B FDPSP3 B3GNTL1P1 SNTG2 OR10AH1P RP4-630J13.1 IL22 AC117490.2 AC083855.5 SAA1 SLC35G5 RP11-586E1.1
ANKRD20A3P CR848007.2 ZP3RP MYOZ2 RP11-29O13.1 LDHAL6B RP11-108B14.1 BMS1P13 AC156455.2 CSRP3 GTF2H2C ZNF969P DCP1A CC2D2B TEN1 WASHC2FP UBE2Q2P1 UBTFL6 UQCRBP2 MARK2P10 AC138035.3 AC007272.3 PPIEL CTC-250P20.2 FAM91A3P
GLUD1P2 CCDC85A EFCAB9 ZFP92 RP11-104G3.2 RP11-134G8.6 SAA2 EEF1A1P1 RP11-96L14.7 DDX19B VDAC3P1 AHCYP2 RP13-685P2.8 RP11-467J12.4 ADAM20P1 PDSS1P2 HNRNPA1P22 LHX2 AC000095.12 SAA2-SAA4 LIAT1 AC073135.8 CICP6 LINC00674 PHB1P5
UBXN8 RP11-1109M24.7 DHRS4L1 AC005779.2 SRA1 REP15 BMS1P7 C3orf86P RP11-1016B18.1 DYNLRB2 RP11-551L14.4 RPL21P119 LAMTOR3P2 TMEM200C LINC00680 RP11-532L16.1 RP11-134E15.1 MYL3 RP11-346I3.2 SEC22B IFITM4P CACNA1G ADAD2 ATP5MGL AC010091.1
RP11-381O7.3 RP11-157L3.11 TCL1B ERICH6 AC093642.5 AC004381.8 RP11-707O23.5 OR2C3 RP11-2H8.4 PFN1P6 BMS1P4 RP11-187C18.4 ROCK1 XX-CR54.1 CLDN34 LA16C-306E5.2 RP3-449O17.1 MT1CP CDC50CP RP11-574E24.3 MT1DP PKD1L3 CAMKMT RP11-46B11.2 CEP164P1
RP11-295P9.13 NPHS2 TMEM62 RP11-236F9.2 RP4-777O23.3 RP11-667M19.1 BMS1P9 VSTM2A CTD-2207L17.1 RP11-702H23.2 RP11-111F5.5 GUSBP1 RPL36AP29 CDKL3 RIOX1 MT1X CTC-412M14.6 ZKSCAN8P2 RP11-1036E20.7 XIRP1 SCG3 RP3-454G6.2 NLRP9 RP11-84A14.6 CHRNB2
FAM91A1 RP11-68I18.2 AC009120.3 RP3-405J10.2 RAB11FIP2 LASP1NB RP11-15E18.5 GJA9 CCPG1 SMURF2P1 PRPF18 GHRL RP11-505K9.4 AC243587.1 HMGN2P5 RBBP4P2 LRTM3 FAM184B PTCHD3P1 NBPF1 AC092798.2 YTHDF3 ANKRD20A17P RP11-727F15.14 SPINK7
MYLK4 FAM238A RP11-55J15.2 GOT2P5 RP11-369J21.13 OR5AK2 RPLP1P11 RP11-403I13.4 RP11-544M22.3 API5P2 PCBP2P1 RP5-892G5.2 MYH6 SCAMP1 ESRRAP2 RP11-123K3.4 PRIM2 GNRHR PSMB3P2 RP11-100G15.12 DEFB109D RNF2P1 OR7E38P RP11-403F21.4 RP11-834C11.7
AC007228.8 AC010547.9 RP11-453E17.3 RP11-73B2.6 HAPSTR1 RP11-452D2.1 RP11-156G14.6 KIAA0040 TEX12 H3P4 RP1-308E4.1 RP11-146B14.1 AC007389.1 BMS1P17 AC092835.2 STRIP1 ST13P5 RP11-81A22.5 BMS1P21 RP11-382B18.5 RP11-1221G12.2 H3-7 BP-2171C21.2 FAM25A RP11-157L3.6
